Organism: Mus musculus
Source: miEAA, GO Annotations indirect mature

microRNAs (5):
mmu-miR-3473d, mmu-miR-3967, mmu-miR-5121, mmu-miR-674-5p, mmu-miR-686

microRNA set: CAF-1 complex (GO:0033186)
